cytoplasmic stress granule (GO:0010494)
Caenorhabditis elegans, WormEnrichr library GO Cellular Component AutoRIF

Set type: genes linked to the term through PubMed papers that mention both

Genes (19):
ceh-18, cgh-1, chn-1, daf-16, daf-2, F15E6.3, fust-1, hsf-1, lig-4, mev-1, pptr-1, rle-1, rsks-1, sir-2.4, tiar-1, tiar-2, ubc-18, ubc-20, ubc-22
